Organism: Homo sapiens
Source: MSigDB 2026.2.Hs, Human Phenotype Ontology

Members (591):
RPL26, CDK8, KANSL1, C2CD3, CBL, ATP2B1, SNRPB, FOXF1, CACNA1C, GLI3, WASHC5, GATA4, INSR, GATA5, SMAD4, CFAP45, PRDM13, TRRAP, FANCB, CSGALNACT1, KAT6B, CCNQ, PPP2CA, XRCC2, RERE,
CACHD1, SLC19A2, PIGF, RAD21, TBX22, SZT2, NRAS, XYLT2, IFT172, RFC2, KAT8, RAC1, POLA1, MEIS2, THSD1, NXN, MED25, CPLX1, RPL27, STX1A, FLCN, ADA2, FANCL, RSPRY1, FANCF,
SETBP1, PTEN, TBX4, NDE1, COG1, WBP4, CUX1, CHST3, GATA1, PEX1, ZNF668, RBSN, PRR12, BRCA1, CCDC22, PAN2, RPS27, RPS10, UFC1, CEP295, EVC, VAC14, SALL1, B3GALT6, CTU2,
BUB1, THOC6, MED12, ACADVL, CLCN3, VKORC1, DDX6, RPL35, KDM5A, SHMT2, SLC25A24, EHMT1, NODAL, CHD3, GATA6, PRRX1, PPP1R21, RPS17, SNX14, CHST14, HNRNPH2, COG7, GJA8, CARS1, ITPR3,
NFE2L2, FILIP1, APC2, CYP27A1, OTUD6B, DST, HSPA9, DHCR7, SLX4, ABL1, BCOR, RPS19, ESAM, TRIP13, AMMECR1, TMEM270, UBR1, CCT3, H3-3B, NKAP, MED23, CDK13, KDM2B, TSR2, GNPTAB,
TGDS, FTCD, SOX11, BUB3, STRADA, RBM10, RPL10, ASCC1, SMARCC2, ZBTB7A, UBE2A, CDC42BPB, VPS37D, BRIP1, ATP6V1E1, PTPN11, MBTPS2, NDUFB11, PAX3, SMN1, TRAF7, AHDC1, PPP1R13L, BRCA2, FANCA,
SOX4, SMARCB1, GPC6, PACS1, TALDO1, COG6, RPS29, KAT6A, LZTR1, ESCO2, SLC6A1, GET3, ANAPC7, NFIX, POLR3A, ACTA2, BBS2, DPH1, BMPR1A, HEATR3, ADAT3, ZMPSTE24, RAD51, EIF4A2, SH2B1,
EP300, PTBP1, NELFA, RRAGC, TBX5, HYAL2, DOT1L, FLNB, BAZ1B, COL1A1, LMNB1, PIEZO1, ASXL1, FKBP6, TUBG1, KATNB1, PGAP1, NIPA2, AFG2A, NDUFB7, AMOTL1, ROR2, NPHP3, SIAH1, RAF1,
DYNC2LI1, ADK, H4C9, PIGT, FRA10AC1, MRAS, RPL3L, COL11A1, FANCG, UBE3B, CEP57, RPL35A, MEGF8, SOS2, SRCAP, YY1, SLC25A36, GPC3, FGF4, FANCI, HIRA, IPO8, SMAD3, SALL4, TBL2,
UFD1, SLC35A2, FGFR1, ALG12, STRA6, ROBO1, CILK1, CHD4, OCLN, FBXO11, EIF4H, RPS7, DVL1, RAD51C, H4C3, DAW1, MTX2, SNRPN, GPX4, CIROP, TBC1D24, TMCO1, BCR, EIF2AK3, KIF15,
NCAPG2, HDAC8, FUT8, EFTUD2, FEM1B, MAD2L2, B3GAT3, ABCD4, NR2F2, EOGT, CLIP2, FAAP100, SDHD, EEFSEC, SMC3, LIMK1, VPS33A, UBE2T, SOS1, SKIC2, GTF2IRD1, PRKACB, RPL18, GTF2IRD2, RPL5,
DACT1, TMEM260, TRIO, DNAJC30, DLG5, USP18, ATN1, LTBP4, RAB23, FBXL4, HCCS, CDC45, UNC13A, FOXP2, CPE, SPRED2, RNU4ATAC, ARID1A, MID1, TASP1, MLXIPL, SYT1, FRMD5, MOGS, WT1,
PHGDH, PACS2, KIF11, CTBP1, SLC13A1, POR, SLC38A3, PPP2R5D, ATP6V0A2, ASXL2, ARID1B, METTL27, G6PC3, IRX5, MASP1, VPS33B, LEF1, DEF6, COX7B, PALB2, NKX2-1, DONSON, TMEM94, PPFIBP1, ATIC,
CHD7, BUD23, EVC2, FOXC1, UMPS, TBX1, CTCF, TKT, CIROZ, DHRS3, MYRF, AGGF1, JAG1, RRAS2, FLNA, PCGF2, PPP1CB, SON, CHMP1A, ELN, HNRNPK, NEK9, BRAF, RPS15A, PLD1,
BUB1B, TSFM, PRIM1, LONP1, KCNH1, DMRT2, POGZ, B3GLCT, RREB1, TM2D3, SMARCE1, CREBBP, EBF3, VEZF1, ARID2, MYOCD, WDR37, MAPKAPK5, CHASERR, RRAS, ZEB2, ROBO4, NKX2-5, NOTCH2, PEX19,
PKDCC, EPHB4, GTF2I, RTL1, FGFRL1, GP1BB, FANCE, RNU5B-1, MAGEL2, FAM177A1, KMT2A, RPS20, FANCM, CLXN, TXNL4A, GJA5, SETD1A, STAT1, FBN2, RIT1, DPYSL5, LETM1, PTF1A, CUL3, COL1A2,
GNB5, LAMA5, SMG8, KDM6B, DNMT3A, UQCRC2, GJA1, RELN, TBC1D7, ARHGAP31, RBM8A, LMBRD1, NSD2, ITPR1, DPH2, TRA2B, UBR7, SMARCA4, KLHL20, NCF1, VPS35L, KDM6A, TMEM147, GPC4, BMP2,
PIGO, SIK3, TGFBR1, DPH5, PIK3CA, USP9X, ZNF341, KDM1A, MKKS, CITED2, HAAO, SLF2, GDF1, NF1, DLK1, MRPL3, MPDZ, NIPA1, ATP9A, LDB3, STAMBP, DNA2, RPL8, PEX2, PRKACA,
MMP14, KRAS, RPS24, AHI1, IFT56, RFWD3, KIAA0586, HACD1, DOHH, NEK1, PSMD12, RASA2, PIK3R2, STK4, BICRA, FOCAD, SHOC2, DNAJC19, IDH1, FKTN, NSD1, SMAD6, MAPK1, GGCX, ZIC3,
SMC1A, PIGA, FGFR2, NOTCH1, TBX20, RIPK4, JMJD1C, PCNT, MAP3K7, CDK10, TRIP4, IGF1R, DVL3, SCUBE3, ATP6V1A, MMP2, MEG3, UGGT1, SMARCD1, FRYL, SOX17, AUTS2, AXIN1, CACNA1D, TWIST1,
EPG5, FIG4, WLS, DCPS, TRAIP, PLXND1, TGFB3, LARP7, RAI1, BRD4, SLC6A11, ADNP, PGAP2, PQBP1, STAG2, DSE, GLI1, TLL1, FLII, ARSL, MAX, MMP21, ZMYM2, HRAS, ALG9,
RPL15, CEP290, WDR35, ZDHHC9, UPF3B, EXT2, NAA10, AMER1, ZFX, SKIC3, CCBE1, MYH6, TBX2, AFF4, RPL11, IFT27, FANCD2, MYH7, CHRM3, PIGG, SUCLG1, NIPBL, JKAMP, ACTC1, RPL31,
RPS26, ERI1, CRKL, FGFR3, KMT2D, H3-3A, MED16, MAP2K2, ATXN7L3, LMNA, TGFBR2, SMAD2, POLR1A, DBR1, SEC24C, FANCC, FBXO22, SLC29A3, RPL9, ECE1, ALPK3, ANK1, MAU2, FBXW11, MED13L,
PIGN, FGF13, DPF2, AGO2, SH3PXD2B, EMILIN1, MAP2K1, KDM5B, SPECC1L, RPS28, NONO, ZNF699, COMT, MED11, ARVCF, ERCC4

Set: HP_ABNORMAL_ATRIAL_SEPTUM_MORPHOLOGY
Abnormal atrial septum morphology. An abnormality of the interatrial septum. [https://orcid.org/0000-0002-0736-9199]
Exact source: HP:0011994
